# monoatomic cation:bicarbonate symporter activity

Organism: Macaca mulatta
Source: Gene Ontology annotations
Aspect: molecular function
Evidence codes: IBA biological aspect of ancestor; IEA electronic annotation

Enables the transfer of a solute or solutes from one side of a membrane to the other according to the reaction: monoatomic cation(out) + HCO3-(out) = monoatomic cation(in) + HCO3-(in).

Genes annotated directly (2):
- SLC39A14 (solute carrier family 39 member 14): enables, IBA; IEA
- SLC39A8 (solute carrier family 39 member 8): enables, IBA; IEA

Genes annotated directly: enables, IBA (5):
- SLC39A12 (solute carrier family 39 member 12)
- SLC39A10 (solute carrier family 39 member 10)
- SLC39A4 (solute carrier family 39 member 4)
- SLC39A6 (solute carrier family 39 member 6)
- SLC39A5 (solute carrier family 39 member 5)

Further genes annotated to more specific terms (6):
- SLC4A8 (solute carrier family 4 member 8)
- SLC4A10 (solute carrier family 4 member 10)
- SLC4A4 (solute carrier family 4 member 4)
- SLC4A7 (solute carrier family 4 member 7)
- SLC4A5 (solute carrier family 4 member 5)
- SLC4A9 (solute carrier family 4 member 9)

Identifier: GO:0140410
Synonyms: monoatomic cation:hydrogencarbonate symporter activity
Parent terms: is a bicarbonate transmembrane transporter activity; is a solute:monoatomic cation symporter activity
Child terms with annotated genes: sodium:bicarbonate symporter activity (6); zinc:bicarbonate symporter activity (1)
